Organism: Xenopus tropicalis
Source: Alliance of Genome Resources disease annotations
Evidence codes: IEA electronic annotation

Associated genes (2):
- ercc4 (excision repair cross-complementation group 4): implicated via orthology, IEA based on xpf-1 (Cel)
- xpa: implicated via orthology, IEA based on RAD14 (Sce), XPA (Hsa), Xpa (Mmu)

Disease: xeroderma pigmentosum group A
A xeroderma pigmentosum characterized by involvement of the central and peripheral nervous systems in addition to cutaneous lesions that has material basis in caused by homozygous or compound heterozygous mutation in the XPA gene on chromosome 9q22.
Identifier: DOID:0110843
Synonyms: xeroderma pigmentosum 1; xeroderma pigmentosum complementation group A; xeroderma pigmentosum I; XP1; XPA; XPA-RELATED CONDITION
Parent terms: is a xeroderma pigmentosum
